CGE_286, allen brain
Homo sapiens, Human Reference Atlas ASCT+B tables

Located in: gray matter of forebrain
Organ: allen brain
References: Siletti, Kimberly et al. 2022. "Transcriptomic diversity of cell types across the adult human brain." bioRxiv. https://doi.org/10.1101/2022.10.12.511898; https://doi.org/10.1101/2022.10.12.511898

Gene markers (3):
NDNF, NMBR, CXCL14
